GO term: response to monoamine
Species: Macaca mulatta
Database: Gene Ontology annotations
Description: Any process that results in a change in state or activity of a cell or an organism (in terms of movement, secretion, enzyme production, gene expression, etc.) as a result of a monoamine stimulus. A monoamine is any of a group of molecular messengers that contain one amino group that is connected to an aromatic ring by ethylene group (-CH2-CH2-). Monoamines are derived from the aromatic amino acids phenylalanine, tyrosine, histidine and tryptophan.
Identifier: GO:0071867
Synonyms: response to monoamine stimulus
Parent terms: is a response to nitrogen compound
Child terms with annotated genes: cellular response to monoamine stimulus (34); response to catecholamine (34); response to serotonin (1)
Aspect: biological process
Evidence codes: IEA electronic annotation

Genes annotated directly (1):
- GNAO1 (G protein subunit alpha o1): involved in, IEA

Further genes annotated to more specific terms (33):
A0A1D5QXE5, ADCY6, APLP1, DRD1, DRD2, DRD3, DRD4, DRD5, FLNA, GNA11, GNA14, GNA15, GNAI1, GNAL, GNB5, HTR1A, HTR2A, HTR2B, HTR2C, HTR3A, HTR3B, HTR3C, HTR3E, HTR4, HTR6,
HTR7, LOC694289, LRRK2, NR4A3, PTGER1, RGS9, SLC1A1, TGM2
